Regulon: MYB74 binding targets
Species: Arabidopsis thaliana
Database: Plant Cistrome DAP-seq (O'Malley et al. 2016)
Family: MYB
Product: myb domain protein 74
GEO sample: GSM1925471
Assay: DAP-seq on PCR-amplified, unmethylated leaf genomic DNA
Peaks: 3061
Target rule: peak summit from 1,000 bp upstream to 200 bp downstream of the gene start

Genes with a peak near their start (965):
NF-YA6, AT3G13590, AT1G35180, AT1G70130, AT3G01450, AT4G27130, APX1, ESP, AT3G26770, MIR866, BCDH BETA1, AT3G51700, CIPK8, AGL61, AT5G64110, ZAT6, AT1G48990, AT5G09820, AT1G65870, AT2G42060, AT1G14455, KUP5, AT5G43690, VAMP725, RWA4,
ETFQO, FUT6, RIN4, AT3G62590, NRT2.6, AT2G46320, AT3G17570, ERD2B, AT3G29080, YUC11, QRT3, CSA1, AT3G61810, AT2G14692, AT2G17140, AT1G22290, EMB1144, RALFL24, GSTU20, AT2G06845, AT1G03820, AGL52, AT3G62180, AT5G13720, KCS13,
AT3G10120, AT1G07220, AT1G57765, STP12, EXO70F1, AT3G03773, RTFL14, bZIP43, AT1G12411, AT3G05600, ROP1, AT2G36295, MIR835, AT3G24230, MTHFR1, AT3G06105, MLO11, CYP96A11, AT5G57290, AT4G09649, AARE, TOM40, ATKDSA2, AT3G19360, ACBP6,
AT2G29710, CYP76C2, PMP22, AT3G48070, DRL1, AT3G66652, EMB1135, AT1G65090, AT3G02360, AT2G28970, AT2G36290, C4H, BIO1, cICDH, AT5G54020, AT4G24070, AT1G34580, SNOR108, AT1G47280, AT4G11290, AT3G51710, PBL1, DOT1, ATA1, UMAMIT36,
AT5G45920, MYB33, AT1G08040, ILL6, CB5-C, AT3G54366, PDLP4, NF-YC1, AT1G11785, scpl25, AT4G30470, AT1G55535, TRP1, AT5G47400, LACS9, AT3G49330, AT5G56480, HSP93-III, AT1G16480, AT1G17960, GolS10, AT1G58230, AT5G47530, AT5G46870, AT1G04840,
AT5G53380, MEE32, AT4G15820, AT1G29540, AT4G06599, ABCG2, ERF12, DPBF2, AT4G25707, AT5G14410, AT1G50691, MSL5, MIR396b, TUA3, KAB1, ACD32.1, AT2G01600, AT5G63480, AT5G44350, AT5G07475, AT4G40045, AT1G48860, RANGAP1, AT3G61800, AT5G09840,
GDU2, RAP2.4, AT4G25690, AT3G51510, HISN6B, NCRK, ZIP3, AT3G26920, ABCG16, AT1G47480, GUN1, AT1G19190, AT1G74790, AT1G29790, AT4G10510, AT3G55573, AT3G08890, AT2G34800, AT5G58640, WRKY24, FCA, AT4G32470, AT5G19840, ADT5, CLE26,
CM1, AT1G75190, AT2G37035, AT2G43760, LRP1, AT3G45880, TPX1, GLN1.3, AT5G23240, WIN2, AT1G54540, XBAT34, AT1G12451, AT3G19370, AT4G33160, AT1G71780, ACR6, CYCP1;1, RPN5B, AT2G44130, AT3G25790, AT4G13450, CIPK18, AT5G55340, AT4G37290,
AT5G55620, AT3G11210, PP2-A4, AT4G08210, CYP81D1, CBR, NAC014, AT2G23910, AT4G10400, AT2G36210, AT1G63140, AT1G06265, AT1G54610, NAC058, AT2G41170, AT5G57860, AT2G42860, AT5G19485, RECQSIM, AT5G27967, AT5G14160, AT4G38040, AT5G16250, AT1G21780, RHS8,
GPAT4, AT1G66810, AT1G24388, MIR869, MUR1, AT5G33370, AT4G25692, GulLO4, AT2G07687, AT5G26360, AT5G39410, TBL30, AOX1C, GSH2, MYB84, AT1G55090, AT1G36675, NAC096, AT1G07885, MEE3, RAN4, 4CL2, B120, AT1G72010, AT5G45470,
FKD1, AT5G45475, AT1G76065, VPS45, AT4G16550, AT5G02540, HSL2, AT3G01880, RKL1, AT2G47500, SAM1, AT5G56260, PKp3, NAC049, AT4G12500, BGLU17, MKP2, AT3G49320, AT2G36500, BCAT-1, AT3G03150, IQD3, PBP1, AT3G05050, AT5G41670,
AT1G26815, ACLB-2, AT1G68960, UGT88A1, AT5G15200, AT3G54680, WRKY39, AT4G13100, AT1G19970, ZFP8, RHA3B, AT3G45720, DGAT3, AT1G62333, FMO GS-OX1, ATCAD4, CASP5, NPC5, AT3G48880, AT1G56230, ISA3, MYB89, LPR1, PYD4, AT1G14430,
AT1G48570, MYB49, AT4G21640, HOS10, AT5G40140, AT3G54360, AT5G62210, NUDT11, IMPA-5, AT1G74360, AT2G37670, AT3G44765, AT5G50370, AT2G21570, CAB1, AT3G26960, AT1G34640, DET1, AT2G14255, AT5G53730, AT3G27570, AT3G33530, AT5G10160, AT1G29070, AT4G01023,
AT3G29034, AT5G53720, COL2, AT1G62770, PSRP6, AT5G19060, CPK33, SYP52, AT2G40116, AT2G43720, ECP63, AT1G35333, AP19, AT3G41979, RXF26, AT1G02110, AT1G21400, GRX480, AT2G15260, ALDH3F1, AT1G01230, AT2G22930, WNK4, AT3G01310, AT1G31710,
LysoPL2, AT3G55870, ULI3, AT1G01350, AT1G22403, AT1G64460, AT2G20921, AT2G28940, AT5G24760, ADR1, PAS1, AT4G07965, CDC20.2, AT5G53990, AT1G66110, AT2G18210, AT2G28060, AT5G22020, SHM4, CCR1, FBA4, AT4G28350, DFR, SPL4, AT5G41680,
AT1G77500, NRT2.3, SS2, AT5G55010, AT3G45840, HMA1, BAM5, TRM31, MIR167d, AT3G16710, AT4G09810, RLP36, EMB2745, AT1G64600, UGT89B1, AT5G16040, NS1, AT2G46550, chx28, AT4G26483, AT1G56020, AT4G27570, ATL5, AT4G35905, AT2G22420,
NEK5, AT1G22410, AT2G01023, G18F, AT3G45850, MAPR3, AT1G15260, AT4G08345, AT3G06750, AT1G14450, MAPKKK18, AT4G28340, PHOS32, AGL49, HCT, AT1G56233, PP2-B14, AT2G46290, HTH, TSA1, MT1C, AT1G56140, AT1G05270, PES1, AT3G62050,
TT4, UMAMIT8, AT3G27600, AGP19, AT1G10350, CYP82F1, NAC088, AT2G18890, AT5G05640, arpc2b, RRC1, AT2G43390, AT3G50123, CCH, SUT4, AT1G28000, AT5G19440, AT1G15385, AT1G21530, EMB1080, AT3G29630, AT4G16024, AT1G28680, AT3G51230, AT4G31200,
AT4G34800, MEE69, AT5G26620, AT2G29210, CXE12, AT4G29970, MYB3, AT4G38030, ABCG1, AT4G04670, AT2G28960, AT1G12460, AT3G48840, PSF2, IPK1, AT3G05602, BZIP17, MMH-1, MTHFR2, AT3G15010, AT2G44430, AT1G19980, AT1G24735, THO5, AT5G23170,
AT1G12570, AT2G24700, AT3G04440, AT1G07795, AT4G28460, AT5G60710, AT3G49440, AT1G12845, SWEET10, 4CL3, AT1G49490, TDP1, IAA28, AT4G17280, AT3G13226, AT1G72510, AT5G17410, AT4G35220, AT3G07195, AT3G22620, SK42, AT5G45910, FER, AT4G26940, AT5G60060,
CYP71A28, SCL30, AT5G42232, AT3G48180, CYSC1, WRKY56, AT1G10900, AT3G44230, GAUT11, TPR2, SSL1, LOG5, EIF4G, AT1G21420, AT2G15580, AT3G50420, ATN1, AT1G26218, AT1G16180, ABCB1, CCoAOMT1, AT3G26750, MFP2, ADT6, AT4G39756,
CYS2, VAMP726, HMA4, NSP4, DHS1, AT5G16920, AT3G15770, TRM14, cdc2cAt, AT1G44990, AT2G33255, AT1G29785, AT1G72240, AT1G14170, CLPB4, AT5G23750, AT3G11810, AT3G55580, CER4, ALDH2B7, ATRZ-1A, AT3G01980, AT3G23460, AT5G27120, AT4G10820,
AT2G21120, AT1G78110, AT1G77520, MIR2111a, AT5G42310, NTMC2T5.2, AT1G18735, AT4G34550, AT5G14150, AT5G51770, ADT1, AT1G01890, AT4G39970, AT1G55210, EDA4, PRX52, VAMP721, CINV1, SWP, AT2G33360, AT1G58420, NPGR2, MEE20, AT3G48115, AT2G24280,
AT3G27640, IBH1, PROPEP3, AT5G38790, AT1G15770, AT5G43190, PAP29, AT5G42690, AT1G01880, AT3G19184, PLP8, TBL33, CRLK1, AT1G19930, LAC13, AT4G38950, AT3G03160, LP1, AT1G52490, AT4G21213, AT2G37480, AT5G10340, AT3G13228, AT1G33709, AT1G75180,
AT4G34960, AT2G31215, DHAR1, AT2G47440, AT3G50280, AT3G54250, OASB, AT1G64470, CYP81D5, AT4G22110, AT4G24130, RALFL21, AT5G16720, CRK12, AT5G15180, CB5-B, AT3G44100, AT4G32140, emb2191, AT2G37030, AT3G11320, BCAT4, AT2G26800, DHNAT1, AT3G49840,
AT4G35980, AT3G22540, AT2G24330, AT4G01335, AT3G21330, LACS2, SAM-2, TUA5, AT4G32272, AT2G44760, AT5G29054, AT5G08250, NF-YC4, AT4G21926, AT1G21540, TPX2, ICME-LIKE1, KAT5, DFB, UBP9, CEL5, AT1G56310, APX5, AT3G52285, AT3G45200,
ATR2, AT4G39930, ARAC5, AT1G67700, AT3G11800, CPI1, AT3G62040, AT3G43270, AT3G42550, CBL, CKS1, VAM3, AT2G17787, AT5G36920, FD3, FAB1D, GL2, AT2G42990, AT5G16330, CYP86A4, AT5G23890, RAD52-2, CYP96A4, AT3G26760, iqd17,
TIL1, AT1G11850, AT1G10150, AT1G33710, AT4G05340, MLP168, AT5G51380, AT1G67635, AT4G11745, AT4G12870, AT1G31490, AT5G64401, AT1G35830, AT3G33528, AT1G66820, AT5G15790, AT2G14860, YLS2, AT1G26916, AT3G44810, SNX2b, AT5G43930, GEA6, SAPX, AT5G27370,
AT1G75370, AT1G48160, ABCG26, AT3G54085, AT4G20230, AT5G01870, MAT3, AT5G14980, AT1G76110, RFC3, PBRP, AT5G27930, HA4, AT2G01010, AT1G21470, RCI2B, TLP1, PHB5, AT5G43570, AT1G60400, AT2G37478, AT3G50120, ABCI19, ATCSLB05, SYP61,
AT1G16350, AT3G27200, AT5G38310, AT3G48940, AT3G22600, CP12-3, UGT78D3, AT5G17160, ABCB20, UVR3, AT2G45300, RTFL15, AT3G02390, MEE22, AT1G20290, MYB43, AT3G54363, AT1G73110, FT, ATHXK4, ADH1, WRKY74, AKN2, AT2G18720, RGTA1,
AT4G10080, AT1G44970, CYP83A1, AT5G44360, AT3G12540, PRA1.G2, AT1G06470, AT1G47970, YLS5, AT4G15545, AT5G02160, GPAT7, ASP4, AT4G15960, ILR2, AT4G01990, AT2G22370, TTG2, AT3G09760, AT1G10000, G6PD6, AT3G08630, PAL1, AT2G42360, AT2G36881,
AT1G72950, AT1G69190, AT5G47710, PDF1A, MIOX1, AT3G28460, AT4G38080, TBL1, AT1G11230, AT2G42835, AT3G07480, AT1G29880, DJ1F, BCE2, AT3G04360, AT3G42390, GA2OX4, AT3G11100, LOG2, ADT4, LBO1, AT4G19980, AT3G13240, AT4G03380, AT3G63090,
AT4G29030, AT2G33705, AT3G45680, APR1, SBTI1.1, AT1G20220, MAMI, AT4G10603, MBD9, AT3G24030, AT5G05985, AT1G48830, AT4G24810, AT1G06550, AT3G11780, CYP705A6, AT5G02580, AAP8, ACLB-1, AT5G09480, CHIL, AT1G80780, UGT78D1, AT3G43291, AT1G05450,
AT2G17680, AT5G44720, MS2, LBD20, AT5G11650, AT5G56410, ROPGEF6, AT1G76370, HB-3, CINV2, AT1G06560, AT1G80865, AT2G27285, AT3G02880, AT2G18721, AT1G28815, AT5G62350, MYB7, AT2G29600, AT4G01355, AT3G07460, CCD1, AT1G59790, AT4G28450, SQP1,
AT2G31590, SMT1, AT5G55860, AT2G30850, AT1G68850, AT3G50030, NIT1, AT1G06002, TOP1ALPHA, AT5G60580, OFP17, NIP7;1, PHT2;1, AT1G15250, AT3G24850, AT1G12000, AT1G71691, RPS18C, AT5G52130, EXO70H2, AT2G04400, AT3G27630, AT5G46080, AT1G18265, AT1G60783,
GSTF9, AT2G08986, AT1G76070, VPS60.1, AT2G18917, AT2G31141, AT2G36770, AT4G22753, RS40, CUL2, AT1G35516, AT5G09880, AT3G63445, PRA1.A2, AT3G43750, LAP1, AT1G71970, AT1G64370, AT4G10430, ACLA-2, AT1G35181, AT5G22700, AT1G17970, AT1G11360, CYP89A3,
AT1G01570, OPR2, AT3G14360, AT1G67350, AT4G04480, MSD1, AT1G30750, AT5G17090, AT1G52820, AT2G40802, SESA1, FTSZ1-1, F3H, ABCG23, AT3G07470, AT4G21630, SPS1F, AT3G17130, RWP1, AT4G24975, AT4G27190, PSD3, AT1G28281, AT3G01325, HMGB5,
AT1G50140, AT1G29530, AT2G21200, AT5G53710, AT1G63100, AT3G26430, AT1G61670, AT3G01580, AT1G25460, BARD1, NAC057, AT1G20816, OFP5, AT3G55860, AT4G36945, AT5G11020, LTP6, AT1G03520, AT3G11285, AT5G47700, cPT5, IAA15, AT3G53600, AT5G66580, FLN2,
AT5G58400, MIR167b, AT3G09980, AT5G01020, AT1G77855, KCS10, AT4G26880, AT2G21430, AT2G43160, AER, AT2G29040, AT1G28610, AT3G15630, AT5G11225, SERAT2;1
